Organism: Rattus norvegicus
Source: Alliance of Genome Resources disease annotations
Evidence codes: IEA electronic annotation

Associated genes (1):
- Col6a3 (collagen type VI alpha 3 chain): implicated via orthology, IEA based on COL6A3 (Hsa)

Disease: Bethlem myopathy 1C
A Bethlem myopathy that has material basis in heterozygous, compound heterozygous, or homozygous mutation in the COL6A3 gene on chromosome 2q37.
Identifier: DOID:0061200
Synonyms: BTHLM1C
Parent terms: is a Bethlem myopathy; is a autosomal dominant disease; is a autosomal recessive disease
